nuclear export signal receptor activity (GO:0005049)
Homo sapiens, miEAA, GO Annotations indirect mature

microRNAs (356):
hsa-miR-6833-3p, hsa-miR-130b-5p, hsa-miR-548ah-5p, hsa-miR-130a-3p, hsa-miR-1250-3p, hsa-miR-539-5p, hsa-miR-6849-3p, hsa-miR-548b-5p, hsa-miR-30b-5p, hsa-miR-30d-3p, hsa-miR-664b-3p, hsa-miR-22-5p, hsa-miR-26b-5p, hsa-miR-5692a, hsa-miR-6079, hsa-miR-4722-3p, hsa-miR-6791-3p, hsa-miR-203a-3p, hsa-miR-17-3p, hsa-miR-125a-5p, hsa-miR-6729-5p, hsa-miR-548h-5p, hsa-miR-93-3p, hsa-miR-335-5p, hsa-miR-222-3p,
hsa-miR-192-5p, hsa-miR-509-3-5p, hsa-miR-365b-3p, hsa-miR-22-3p, hsa-miR-548av-5p, hsa-miR-6756-3p, hsa-miR-4430, hsa-miR-6727-3p, hsa-miR-548az-5p, hsa-miR-519d-3p, hsa-miR-4295, hsa-miR-153-5p, hsa-miR-548y, hsa-miR-17-5p, hsa-miR-5088-3p, hsa-miR-155-5p, hsa-miR-129-2-3p, hsa-miR-361-5p, hsa-miR-483-3p, hsa-miR-519b-3p, hsa-miR-6778-3p, hsa-miR-92a-3p, hsa-miR-6864-3p, hsa-miR-371b-5p, hsa-miR-885-3p,
hsa-miR-106a-5p, hsa-miR-3188, hsa-miR-3164, hsa-miR-548am-5p, hsa-miR-3180, hsa-miR-3170, hsa-miR-744-5p, hsa-miR-517a-3p, hsa-miR-6820-3p, hsa-miR-3613-3p, hsa-miR-548aj-5p, hsa-miR-4753-3p, hsa-miR-302c-5p, hsa-miR-3617-3p, hsa-miR-30a-5p, hsa-miR-98-5p, hsa-miR-642a-5p, hsa-miR-23b-3p, hsa-miR-548ae-5p, hsa-miR-5009-3p, hsa-miR-6892-3p, hsa-miR-526b-3p, hsa-miR-6825-5p, hsa-miR-2276-5p, hsa-miR-4691-3p,
hsa-miR-320a-3p, hsa-miR-4660, hsa-miR-7111-5p, hsa-miR-548x-5p, hsa-miR-508-5p, hsa-miR-4495, hsa-miR-6500-3p, hsa-miR-5001-3p, hsa-miR-4453, hsa-miR-8054, hsa-miR-186-5p, hsa-miR-6794-3p, hsa-miR-20b-5p, hsa-miR-6828-5p, hsa-miR-101-3p, hsa-miR-8071, hsa-miR-484, hsa-miR-146b-5p, hsa-miR-5590-3p, hsa-miR-6737-5p, hsa-miR-3622b-5p, hsa-miR-500a-3p, hsa-miR-3135b, hsa-miR-6820-5p, hsa-miR-4469,
hsa-miR-520f-5p, hsa-miR-3529-3p, hsa-miR-548bb-5p, hsa-miR-197-3p, hsa-miR-5698, hsa-miR-122-5p, hsa-miR-382-5p, hsa-miR-302d-5p, hsa-miR-142-5p, hsa-miR-30e-5p, hsa-miR-6787-3p, hsa-miR-615-3p, hsa-miR-4755-5p, hsa-miR-6715b-3p, hsa-miR-3614-5p, hsa-miR-5572, hsa-miR-328-3p, hsa-miR-4433a-3p, hsa-miR-6893-5p, hsa-miR-181a-5p, hsa-miR-7847-3p, hsa-miR-548as-5p, hsa-miR-335-3p, hsa-miR-6827-3p, hsa-miR-34a-5p,
hsa-miR-615-5p, hsa-miR-6513-3p, hsa-miR-3666, hsa-miR-4486, hsa-miR-4538, hsa-miR-873-3p, hsa-miR-548t-5p, hsa-miR-373-5p, hsa-miR-137-3p, hsa-miR-877-3p, hsa-miR-618, hsa-miR-766-5p, hsa-miR-4260, hsa-miR-4418, hsa-miR-4793-3p, hsa-miR-7154-3p, hsa-miR-548w, hsa-miR-579-3p, hsa-miR-218-5p, hsa-miR-8081, hsa-miR-1292-3p, hsa-miR-143-5p, hsa-miR-16-5p, hsa-miR-6833-5p, hsa-miR-599,
hsa-miR-4649-5p, hsa-miR-369-3p, hsa-miR-765, hsa-miR-552-5p, hsa-miR-301b-3p, hsa-miR-4477a, hsa-miR-6870-5p, hsa-miR-6844, hsa-miR-1250-5p, hsa-miR-548ar-5p, hsa-miR-19a-3p, hsa-miR-635, hsa-miR-4657, hsa-miR-211-5p, hsa-miR-4279, hsa-miR-504-3p, hsa-miR-671-5p, hsa-miR-3165, hsa-miR-15b-5p, hsa-miR-944, hsa-miR-103a-3p, hsa-miR-4760-3p, hsa-miR-1908-5p, hsa-miR-1827, hsa-miR-3127-3p,
hsa-miR-548ak, hsa-miR-6845-3p, hsa-miR-181b-5p, hsa-miR-31-3p, hsa-miR-6501-5p, hsa-miR-34a-3p, hsa-miR-5006-3p, hsa-miR-3671, hsa-miR-8062, hsa-miR-1184, hsa-miR-425-3p, hsa-miR-4736, hsa-miR-6890-3p, hsa-miR-548f-5p, hsa-miR-3065-5p, hsa-miR-873-5p, hsa-miR-1227-3p, hsa-miR-759, hsa-miR-548ab, hsa-miR-92b-3p, hsa-miR-590-3p, hsa-miR-505-3p, hsa-miR-20a-5p, hsa-miR-130b-3p, hsa-miR-4465,
hsa-miR-106b-5p, hsa-miR-451b, hsa-miR-30c-5p, hsa-miR-548ad-5p, hsa-miR-623, hsa-miR-6809-3p, hsa-miR-1301-3p, hsa-miR-30d-5p, hsa-miR-1236-3p, hsa-miR-627-5p, hsa-miR-181d-5p, hsa-miR-1976, hsa-miR-181c-5p, hsa-miR-3190-3p, hsa-miR-664a-3p, hsa-miR-6812-5p, hsa-miR-548g-5p, hsa-miR-584-3p, hsa-miR-6880-5p, hsa-miR-509-5p, hsa-miR-3180-3p, hsa-miR-937-5p, hsa-miR-324-5p, hsa-miR-548o-5p, hsa-miR-559,
hsa-miR-3161, hsa-miR-661, hsa-miR-4768-5p, hsa-miR-6515-3p, hsa-miR-5586-3p, hsa-miR-663a, hsa-miR-216a-5p, hsa-miR-302b-5p, hsa-miR-30a-3p, hsa-let-7b-5p, hsa-miR-1245b-3p, hsa-miR-4423-5p, hsa-miR-339-5p, hsa-miR-548d-5p, hsa-miR-3196, hsa-miR-7703, hsa-miR-100-3p, hsa-miR-485-5p, hsa-miR-6819-5p, hsa-miR-4536-3p, hsa-miR-940, hsa-miR-4696, hsa-miR-548j-5p, hsa-miR-5683, hsa-miR-454-3p,
hsa-miR-576-3p, hsa-miR-6855-5p, hsa-miR-19b-3p, hsa-miR-7159-5p, hsa-miR-93-5p, hsa-miR-133b, hsa-miR-519c-3p, hsa-miR-6816-5p, hsa-miR-6836-3p, hsa-miR-6499-3p, hsa-miR-548c-5p, hsa-miR-1-3p, hsa-miR-4252, hsa-miR-6829-3p, hsa-miR-1247-3p, hsa-miR-548i, hsa-miR-6124, hsa-miR-4709-5p, hsa-miR-205-5p, hsa-miR-548aq-5p, hsa-miR-30e-3p, hsa-miR-6847-3p, hsa-miR-1297, hsa-miR-6808-5p, hsa-miR-31-5p,
hsa-miR-548a-5p, hsa-miR-2467-3p, hsa-miR-744-3p, hsa-miR-26a-5p, hsa-miR-939-3p, hsa-miR-3609, hsa-miR-652-3p, hsa-miR-421, hsa-miR-371a-5p, hsa-miR-4514, hsa-miR-323a-5p, hsa-miR-6894-5p, hsa-miR-16-1-3p, hsa-miR-301a-3p, hsa-miR-3120-3p, hsa-miR-548ay-5p, hsa-miR-5047, hsa-miR-548c-3p, hsa-miR-5702, hsa-miR-3622a-3p, hsa-miR-365a-3p, hsa-miR-4671-5p, hsa-miR-3672, hsa-miR-1304-3p, hsa-miR-767-3p,
hsa-miR-7704, hsa-miR-766-3p, hsa-miR-6720-5p, hsa-miR-29a-3p, hsa-miR-3622b-3p, hsa-miR-548l, hsa-miR-331-3p, hsa-miR-3157-5p, hsa-miR-6873-3p, hsa-miR-517b-3p, hsa-miR-149-5p, hsa-miR-4723-5p, hsa-miR-5696, hsa-miR-185-5p, hsa-miR-4692, hsa-miR-4766-5p, hsa-miR-616-5p, hsa-miR-204-5p, hsa-miR-4797-5p, hsa-miR-372-5p, hsa-miR-10b-5p, hsa-miR-3665, hsa-miR-4775, hsa-miR-3646, hsa-miR-3148,
hsa-miR-216b-5p, hsa-miR-2054, hsa-miR-1252-3p, hsa-miR-548n, hsa-miR-548au-5p, hsa-miR-938, hsa-miR-6747-3p, hsa-miR-577, hsa-miR-4491, hsa-miR-548aw, hsa-miR-129-1-3p, hsa-miR-193b-3p, hsa-miR-18a-3p, hsa-miR-340-3p, hsa-miR-4282, hsa-miR-6089, hsa-miR-10a-5p, hsa-miR-1227-5p, hsa-miR-224-5p, hsa-miR-548ap-5p, hsa-miR-6736-3p, hsa-miR-6512-3p, hsa-miR-6774-5p, hsa-miR-6787-5p, hsa-miR-517c-3p,
hsa-miR-519a-3p, hsa-miR-548k, hsa-miR-3652, hsa-miR-1468-3p, hsa-miR-4277, hsa-miR-1260b
